Organism: Homo sapiens
Source: miEAA, NPInter mature

microRNAs (15):
hsa-miR-126-3p, hsa-miR-1279, hsa-miR-1296-5p, hsa-miR-147a, hsa-miR-192-3p, hsa-miR-218-1-3p, hsa-miR-320c, hsa-miR-377-3p, hsa-miR-380-3p, hsa-miR-4275, hsa-miR-493-3p, hsa-miR-569, hsa-miR-584-5p, hsa-miR-659-3p, hsa-miR-9-3p

microRNA set: SCRN1
